negative regulation of isotype switching to IgE isotypes
Rattus norvegicus, Gene Ontology annotations

Any process that stops, prevents, or reduces the frequency, rate or extent of isotype switching to IgE isotypes.

Identifier: GO:0048294
Synonyms: down regulation of isotype switching to IgE isotypes; down-regulation of isotype switching to IgE isotypes; downregulation of isotype switching to IgE isotypes; negative regulation of class switch recombination to IgE isotypes; negative regulation of class switching to IgE isotypes; negative regulation of isotype switch recombination to IgE isotypes
Parent terms: is a negative regulation of isotype switching; is a regulation of isotype switching to IgE isotypes
Regulates: negatively regulates isotype switching to IgE isotypes
Aspect: biological process
Evidence codes: ISO sequence orthology

Genes annotated directly (3):
- Bcl6 (BCL6, transcription repressor): acts upstream of or within, ISO
- Foxp3 (forkhead box P3): acts upstream of or within, ISO
- Ndfip1 (Nedd4 family interacting protein 1): acts upstream of or within, ISO
